Organism: Homo sapiens
Source: Gene Ontology annotations
Aspect: biological process
Evidence codes: ISS sequence or structural similarity

Genes annotated directly (1):
- MIR424 (microRNA 424): involved in, ISS (occurs in aortic smooth muscle cell)

GO term: negative regulation of store-operated calcium entry
Any process that stops, prevents or reduces the frequency, rate or extent of store-operated calcium entry.
Identifier: GO:0106128
Parent terms: is a negative regulation of calcium ion transport; is a regulation of store-operated calcium entry
Regulates: negatively regulates store-operated calcium entry
